Organism: Caenorhabditis elegans
Source: Gene Ontology annotations
Aspect: biological process
Evidence codes: IEA electronic annotation; IEP expression pattern; IMP mutant phenotype

Genes annotated directly (8):
- immt-1 (MICOS complex subunit MIC60-1): involved in, IMP PMID:20578245
- gpx-5 (Glutathione peroxidase): involved in, IMP PMID:23593298
- immt-2 (MICOS complex subunit MIC60-2): involved in, IMP PMID:20578245
- gcs-1 (Glutamate--cysteine ligase): involved in, IEP (occurs in intestine) PMID:16166371; IMP PMID:23593298
- gst-44 (Glutathione S-transferase omega): involved in, IMP PMID:23593298
- gst-32 (glutathione transferase): involved in, IMP PMID:23593298
- sek-1 (Dual specificity mitogen-activated protein kinase kinase sek-1): involved in, IMP (occurs in intestine) PMID:16166371
- pmk-1 (Mitogen-activated protein kinase pmk-1): involved in, IEP PMID:16166371; IEA

Further genes annotated to more specific terms (27):
atf-7, ctl-1, ctl-2, ctl-3, daf-11, eat-3, egl-4, F02E9.5, frh-1, gpx-1, gsr-1, gst-10, gsto-1, nth-1, pde-1, pde-2, pde-3, pde-5, pdk-1, prdx-2, rad-8, skn-1, sod-1, sod-2, sod-3,
sod-4, sod-5

GO term: response to reactive oxygen species
Any process that results in a change in state or activity of a cell or an organism (in terms of movement, secretion, enzyme production, gene expression, etc.) as a result of a reactive oxygen species stimulus. Reactive oxygen species include singlet oxygen, superoxide, and oxygen free radicals.
Identifier: GO:0000302
Synonyms: response to active oxygen species; response to AOS; response to reactive oxidative species; response to reactive oxygen intermediate; response to ROI; response to ROS
Parent terms: is a response to oxidative stress; is a response to oxygen-containing compound
Child terms with annotated genes: response to oxygen radical (15); cellular response to reactive oxygen species (11); response to hydrogen peroxide (14)
